Gene set: DNA replication origin binding (GO:0003688)
Species: Danio rerio
Database: FishEnrichr library GO Molecular Function 2018
Set type: genes annotated to a Gene Ontology molecular function

Genes (10):
mcm10, pola1, orc1, cdc6, orc3, orc2, orc6, orc4, orc5, cdc45
